Organism: Homo sapiens
Source: miEAA, NPInter mature

microRNAs (146):
- hsa-miR-483-3p
- hsa-miR-487b-3p
- hsa-miR-212-3p
- hsa-miR-15a-3p
- hsa-miR-190a-5p
- hsa-miR-1912-3p
- hsa-miR-302f
- hsa-miR-597-5p
- hsa-miR-132-3p
- hsa-miR-548t-5p
- hsa-miR-145-3p
- hsa-miR-4304
- hsa-miR-125b-2-3p
- hsa-miR-643
- hsa-miR-548d-3p
- hsa-miR-34a-3p
- hsa-miR-302b-3p
- hsa-miR-4307
- hsa-miR-548g-3p
- hsa-miR-921
- hsa-miR-30d-3p
- hsa-miR-127-3p
- hsa-miR-4274
- hsa-miR-616-3p
- hsa-miR-27a-3p
- hsa-miR-362-3p
- hsa-miR-302c-3p
- hsa-miR-378a-3p
- hsa-miR-149-3p
- hsa-miR-4328
- hsa-miR-548e-3p
- hsa-miR-485-3p
- hsa-miR-205-3p
- hsa-miR-3065-3p
- hsa-miR-4282
- hsa-miR-198
- hsa-miR-26a-1-3p
- hsa-miR-196b-3p
- hsa-miR-338-3p
- hsa-miR-488-3p
- hsa-miR-3163
- hsa-miR-500a-3p
- hsa-miR-196a-3p
- hsa-miR-576-3p
- hsa-miR-2053
- hsa-miR-7-2-3p
- hsa-miR-548a-3p
- hsa-miR-298
- hsa-miR-223-3p
- hsa-miR-27b-3p
- hsa-miR-29b-2-5p
- hsa-miR-3123
- hsa-miR-1278
- hsa-miR-506-3p
- hsa-miR-466
- hsa-miR-337-3p
- hsa-miR-378b
- hsa-miR-2117
- hsa-miR-29a-3p
- hsa-miR-3182
- hsa-miR-26a-2-3p
- hsa-miR-25-3p
- hsa-miR-219a-2-3p
- hsa-miR-509-3p
- hsa-miR-203a-3p
- hsa-miR-29b-1-5p
- hsa-miR-4275
- hsa-miR-374a-3p
- hsa-miR-30a-3p
- hsa-miR-181c-3p
- hsa-miR-340-3p
- hsa-miR-603
- hsa-miR-148a-3p
- hsa-miR-197-3p
- hsa-miR-495-3p
- hsa-miR-499a-3p
- hsa-miR-16-1-3p
- hsa-miR-656-3p
- hsa-miR-509-3-5p
- hsa-miR-329-3p
- hsa-miR-802
- hsa-miR-21-3p
- hsa-miR-129-2-3p
- hsa-miR-140-3p
- hsa-miR-548x-3p
- hsa-miR-548m
- hsa-miR-942-5p
- hsa-miR-155-3p
- hsa-miR-20a-3p
- hsa-miR-4284
- hsa-miR-2116-3p
- hsa-miR-384
- hsa-miR-206
- hsa-miR-4277
- hsa-miR-3154
- hsa-miR-92a-1-5p
- hsa-miR-195-3p
- hsa-miR-593-3p
- hsa-miR-1258
- hsa-miR-548f-3p
- hsa-miR-92b-3p
- hsa-miR-433-3p
- hsa-miR-613
- hsa-miR-497-3p
- hsa-miR-302d-3p
- hsa-miR-935
- hsa-miR-583
- hsa-miR-513a-3p
- hsa-miR-217-5p
- hsa-miR-148b-3p
- hsa-miR-548p
- hsa-miR-4261
- hsa-miR-186-3p
- hsa-miR-877-3p
- hsa-miR-363-3p
- hsa-miR-367-3p
- hsa-miR-3161
- hsa-miR-767-3p
- hsa-miR-422a
- hsa-miR-1303
- hsa-miR-190b-5p
- hsa-miR-1228-3p
- hsa-miR-30e-3p
- hsa-miR-378c
- hsa-miR-501-3p
- hsa-miR-569
- hsa-miR-2114-3p
- hsa-miR-505-3p
- hsa-miR-494-3p
- hsa-miR-758-3p
- hsa-miR-32-3p
- hsa-miR-7-1-3p
- hsa-miR-124-3p
- hsa-miR-642a-5p
- hsa-miR-518c-3p
- hsa-miR-3168
- hsa-miR-135b-3p
- hsa-miR-1-3p
- hsa-miR-3169
- hsa-miR-29c-3p
- hsa-miR-513b-5p
- hsa-miR-502-3p
- hsa-miR-96-3p
- hsa-miR-1245a
- hsa-miR-708-3p
- hsa-miR-202-3p

microRNA set: ANP32E
